RUVBL1 (Homo sapiens): relations recorded in MSigDB transcription factor motif sets

RUVBL1 has its expression controlled by ETS1; ETS2.